Organism: Homo sapiens
Source: Rat Genome Database disease ontology annotations
Evidence codes: EXP inferred from experiment; IAGP association of genotype and phenotype

Genes annotated directly (1):
- MGP (matrix Gla protein): EXP from CTD PMID:21705322; IAGP from ClinVar; IAGP from OMIM; 3 more

Disease: Keutel Syndrome
Identifier: DOID:9002991
Synonyms: KTLS; MGP-RELATED CONDITION; Pulmonic stenosis, brachytelephalangism, and calcification of cartilages
Parent terms: is a cartilage disease; is a calcinosis; is a syndrome; is a pulmonary valve stenosis; is a Congenital Hand Deformities; is a Multiple Abnormalities
